# clue dawn

Organism: Homo sapiens
Source: Enrichr library Enrichr Users Contributed Lists 2020
Set type: gene lists contributed by users
Resource: https://maayanlab.cloud/Enrichr

Genes (752):
VSIG2, VDR, P2RX6, LCORL, PRMT3, RBM14-RBM4, NUP50, SORT1, CSF3R, ARRDC4, SLFN14, IFITM1, EVC, DYNC1LI1, SPDYE4, WDR4, RAPGEFL1, PYROXD1, COMMD2, KLK1, MYO5C, ANKS1B, TMED6, PGBD2, SLC9A2,
ZKSCAN3, ACER3, NUDT14, PLEKHG1, LILRA6, TMEM213, RNF34, COX4I2, LTA4H, LIN9, ERG, CACNB4, ANO2, ITGB3BP, NCOA7, CRLF3, ATG2B, MS4A7, DCBLD2, ABCB8, RPS6, RBM14, MARCO, PTPMT1, TAP2,
MXD1, NIPSNAP3B, RECQL, ADCY4, TPGS1, TRIM66, MICB, IFT25, EPS8L2, ENPP1, COL12A1, SULT1C3, HSPBAP1, FPGT-TNNI3K, SNED1, AGR3, UBE2U, ASRGL1, WDR36, TMPPE, COPS2, SLC2A9, DHRS4L1, TUBA4A, FAM24A,
CKAP2, ZFYVE21, CORO2B, CDKL1, DLC1, PREPL, XRCC1, PIR, ATG3, POSTN, PLA2R1, PRUNE2, XYLT1, ZNF512, POU5F1B, MSANTD3-TMEFF1, CWC27, CABYR, BTBD7, LILRA2, TEX9, RFX6, EML6, C5, SLC26A3,
FUT9, LMBRD2, SLC2A3, TRAPPC8, DDX39B, IL2RA, SEMA4A, ZC3H15, SLC2A14, NR4A2, ATXN3, LILRA4, ATL2, TXNDC17, GIMAP6, CDH10, RGS21, CSNK2B, LYPLA1, ABL2, INPP4B, SLC7A5, HPN, LGI2, DLEU7,
MARK4, ASPSCR1, TCTN2, LTA, GSTA3, OTOP1, TYRP1, PES1, BTG4, SLC48A1, PPM1B, TOP3A, EHMT1, CHST6, ARID4B, DHPS, BARX1, CLSTN2, DHRS4L2, EPHA3, CFI, MTX2, CHD9, PSMA2, GSDMA,
ZRSR2P1, FBXL6, DDX56, MVB12A, LHPP, CPNE7, PARD3, DYNC1I1, RAB20, RPS3, CDH8, PHKA1, RIPPLY2, PEX1, OLFM1, VGLL4, RBM34, RPP30, CEP170B, BCL2L11, KLF10, GPATCH8, RNF122, KHSRP, PLCZ1,
SULT1C4, COPS7B, NDUFAF5, SAMD4A, UNC13B, OR1C1, SH3PXD2A, RAB31, CLASP2, FBXO9, PABPC4, RGS20, ZCRB1, PIP5K1C, NAAA, ARHGEF37, GRAMD4, JAZF1, CD19, TXNDC5, CDS1, SOS2, TBC1D8B, RBM26, FSCN3,
CAPRIN1, PCDHGA8, MIER1, RRM2B, KRTAP3-3, CCHCR1, DGCR2, MTMR6, RXFP1, LILRB1, GMPS, MPDZ, EQTN, LXN, PADI4, SEC31A, MECP2, NT5DC1, PNN, TMEM80, CTU2, TMEM98, PAFAH1B2, ZRSR2, DTX1,
CWF19L2, C8orf44-SGK3, HDAC9, BRD1, RFC2, XPNPEP1, CENPP, RAB21, UGT2B17, PLCXD3, COPRS, TCP11L2, IGSF11, CLYBL, SMIM7, SEMA6D, ALDH4A1, SEPHS1, ONECUT3, DPP7, NUDT5, ELL2, ATP6V1B2, CPNE4, NAIF1,
CPA4, CHRNB1, MAP7D1, MCU, GMNC, CACNB2, CNST, FLT3, DCK, RHCG, SNX33, USP28, PDZRN4, ITGB3, CRYBG3, INTS8, UBQLN1, RNF216, SLC35F2, IL1RAP, TXNL1, PRDM2, TAS2R3, FRMD3, TPSAB1,
ARL8B, KIRREL2, ARHGAP32, LSS, TXNDC2, AXDND1, LRCH3, PSMB6, CALM2, LINGO4, SOX6, UBE3C, PKDCC, AP1S3, TAX1BP1, PXDC1, PTPN3, CLEC1A, RASSF2, POLR2D, STK32A, LRCH1, UGT2B10, TRPC4, CENPI,
MFAP1, PHF8, RXFP2, STAMBPL1, PTGES3, TUFT1, GLB1, MKLN1, LGI4, FCF1, RHBG, STK10, IRAK2, CHRM3, WDR46, CDH26, KRI1, UBE2Z, KIF14, ADAD2, TLR4, NUCKS1, MDH1B, PRR14, CENPK,
VAT1, FSIP1, DNAJB4, NUDT13, MTG2, GJB1, UBE2F, DNAL1, KRR1, TREM1, PALB2, TNKS2, EHBP1, ZNF880, WIPF1, STRA8, AUH, RNGTT, EPS15, DSPP, FRMD4A, COA6, GABRA4, EVI2A, BRSK1,
NT5DC2, PLA2G4A, KLHDC1, MICU2, LILRA1, DYNLT3, PRRC2C, TRAP1, ZNF346, PPIL1, SLC9B1, NSD1, FMR1, CHST9, NIPSNAP3A, DFFB, WARS2, DNAJB7, CCDC159, BCLAF1, IFITM3, CAMP, CAPN13, TNNI3K, LSAMP,
MMP9, ADAMTS19, SPATC1, CFAP263, LILRB2, ASAH1, SKOR2, CCDC9, STON1, NEIL1, LIMS2, TSEN54, LYRM7, STX6, APPL1, USP9X, HGSNAT, PPWD1, ELF2, UGT2B15, UTP18, STMN1, STON1-GTF2A1L, TRAPPC9, KLK15,
GSTA2, CEBPZ, MAP3K7, RHBDD1, METTL17, NRP1, TSGA10, ENKUR, APC2, CEP350, UGT2B7, HDAC10, SIX4, HORMAD1, CA11, GIPR, ZNF722, SLC11A2, EPB41L1, HPCAL4, NEMF, ASIC2, PTPRB, STX16, CKB,
TREML2, SIGIRR, SLC25A16, LILRA3, ZKSCAN4, DPYD, PPP1R36, COL27A1, KLF7, ATAD2B, KANSL1, MRPS10, LOXHD1, GRPEL1, UNCX, MAK16, COX5A, FBXO47, RBFOX1, MMEL1, RCOR1, CDH13, CDKN3, RPS12, ODF2,
DDX43, PLEKHM1, GALNT7, IL17RD, PINLYP, EXO5, SGK3, EPS8L1, DIDO1, CFDP1, PLS1, OIP5, SCIN, DNAJB1, SPIDR, HSD17B14, EFNA5, MTIF2, UBE2E3, RSPH10B, TRIM59, ROCK2, ARB2A, RSPH10B2, DHX9,
NR4A3, UGT2B4, SMTNL2, KIAA0753, DHRS3, IP6K1, PCDH15, CHAC1, CREB3L2, RHCE, ZNF486, MICA, GLG1, TIGD2, PTPN2, LIG1, DNAJC10, GTF2E2, KLK6, FRG1, SLC36A4, NKD2, DUSP26, ZNF735, CLMP,
DERL2, PLCB4, ZNF148, KPNA2, LILRB5, CEP112, EZH2, NFX1, SP1, ZMAT4, GSC2, INTS7, EXTL1, MSR1, SUGP2, CD226, MRPS34, BIN2, BDP1, EGLN1, LLPH, TRAPPC13, STRBP, PALM, NOXRED1,
BLOC1S5, FAT4, GRB10, GALNT1, HAVCR2, E2F7, MTUS2, TOR1AIP1, C1S, NSUN2, SPAG1, NR1H4, TRA2A, HNRNPK, DHRS4, RBMS1, NPSR1, HACE1, GRHL3, ORC4, BCL7B, IL23R, WDSUB1, FGA, GATAD2B,
TPP2, APOO, ITGA3, IMPG1, TWSG1, ARHGEF6, UGT2B11, RARRES1, CCDC152, STK17B, GALT, TLE4, SLC26A11, FGF9, AHCYL1, MAGI3, SEZ6L2, CD53, PLA2G4C, MORC1, HSDL2, LPP, CAMK2N1, CHST5, GOT2,
TM7SF3, TMEM175, ATG4B, SMARCA2, TLL2, SYPL1, CTBS, IFNB1, EFNA4, STAP2, CRELD2, TMEFF1, API5, TMEM184C, PLLP, PDE6C, BBX, UGT2B28, NDUFV2, L3MBTL4, CTSG, QRSL1, CNOT10, CCDC169, FUBP1,
MYH15, RCSD1, CP, F11, FAM24B, PPFIA4, VPS53, KCNJ6, ZNF462, FOXN3, INSR, RBFOX2, SEC63, ELOVL4, MTHFD2L, DBT, CPLX4, CASD1, KCNK1, GTF3C4, PRR32, G3BP1, NDUFAF6, NRXN2, CA10,
MAGI1, NCAPD2, HSPA9, LLGL2, ABCB5, CMTM8, TPSB2, OR2H2, PLG, CFAP184, NCEH1, PGPEP1L, VPS35, GTSE1, COX17, MORC4, PPM1E, KRABD5, GSR, AHNAK2, RHD, LDLRAD4, CDC7, PTF1A, GRHL1,
PFAS, PCDHA9, TAX1BP3, GLT6D1, EPHA6, USP24, GEMIN2, TLL1, CABP1, PODXL, HSPBP1, EPHA7, TTC9, EPHB1, SPAG4, SAP30, SFXN4, PDLIM4, TMBIM1, COMMD1, PGBD1, DHRS7, SDC4, P4HA3, NUCB1,
IPO5, ALPK1, ANKRD44, UBQLN4, CASP9, ACER1, EFHC1, TMEM108, CHUK, IKZF3, GSTA1, SYNDIG1L, GSTA5, TEAD2, STX5, EEFSEC, GJB3, BCL2L14, CCBE1, NDUFA9, MADD, FNBP4, ITIH1, PTH2R, ABLIM1,
UGT2A1, GPRC5D, DRC9, PPFIA2, POU5F1, C1QTNF2, SLC19A3, MRGPRD, ZNF679, WDPCP, PCIF1, GNPTAB, PPP2R3A, MBTD1, ZNF804B, CXADR, RFT1, VWDE, ACOT11, HPS1, NHP2, SCG3, DNAJC13, PKM, HP1BP3,
SPATS1, ERMP1, UBA6, PTPRJ, TRIM24, MRAS, PPP4R4, PLEKHA5, ESRP1, ATP6V1D, GUCA1B, RBKS, PLEKHA6, FAM149A, IFNAR2, PARPBP, PASD1, ACADSB, RNPC3, ZNF506, CSNK1G2, RALGDS, CRB2, NOSTRIN, SYNGR1,
TFG, RBM47
